Organism: Homo sapiens
Source: Enrichr library Enrichr Libraries Most Popular Genes
Set type: genes that appear most often in gene set libraries or data types
Resource: http://amp.pharm.mssm.edu/Enrichr

Up-regulated or higher (100):
ACTB, ACTG1, ALDOA, ATF4, B2M, CCN2, CDKN1A, CEBPB, CFL1, CLU, COX7A2, CTSL, DDIT4, DUSP1, EEF1A1, EEF2, EGR1, EIF1, ERRFI1, FABP5, FAU, FOS, FTH1, GADD45A, GAPDH,
GDF15, H3-3B, HMOX1, HSP90AA1, HSP90AB1, HSPA1A, HSPA1B, HSPA5, HSPA8, HSPB1, IER3, IFITM3, LCN2, LDHA, LGALS1, LGALS3, MAFF, MT2A, NFKBIA, PKM, PPIA, PRDX1, PSAP, RACK1, RPL11,
RPL12, RPL13A, RPL19, RPL21, RPL23A, RPL26, RPL27, RPL28, RPL3, RPL32, RPL34, RPL35, RPL36A, RPL39, RPL4, RPL41, RPL5, RPL6, RPL7A, RPL8, RPL9, RPLP0, RPLP1, RPS11, RPS15,
RPS15A, RPS17, RPS18, RPS19, RPS2, RPS20, RPS23, RPS26, RPS27A, RPS29, RPS3, RPS5, RPS8, S100A11, SAT1, SGK1, SLC3A2, TIMP1, TMSB10, TMSB4X, TPT1, TXNIP, TXNRD1, UBA52, UBC

Down-regulated or lower (107):
RPS23, LDHA, SRSF2, LGALS1, RPL7A, CKS2, CYCS, PRDX1, CFL1, VIM, S100A10, EIF4A2, MIF, EGR1, RPS8, YWHAQ, PEBP1, DDIT4, HSP90AA1, YWHAZ, RPS27A, CALM2, PSAT1, ATP5F1B, TUBA1A,
FAU, HSPA5, ALDOA, ITM2B, OAZ1, DYNLL1, RPL10A, HSP90AB1, H2AZ1, RACK1, RPL41, COX7A2, RPS3, PTMA, ACTG1, HNRNPA2B1, UBC, ATP5F1A, TUBA1C, HNRNPA3, ENO1, PPIB, ACTB, DNAJA1, RPS26,
GAPDH, RPL3, TPI1, RPL23A, RPL11, ID1, TMSB4X, TUBB, TUBB4B, HSPB1, IFITM3, RPL13A, FABP5, ID3, ATP5F1C, SLC25A3, CD81, TMSB10, PCNA, HSP90B1, PKM, PPP1CC, PFN1, COX6A1, ATP5MC3,
HSPA8, RPS7, PTGES3, HSPE1, RPS29, RPL8, HMGCS1, KPNA2, GPX1, RPS2, RRM2, RAN, PCBP1, HSPD1, TUBA1B, IER3, SOD1, SLC25A5, TXNIP, EEF2, CCN2, PPIA, TPT1, RPLP0, RPL27A,
ATP5PB, DBI, RPS15A, EEF1A1, CYC1, NDUFA1, RPS11

Set: Drug Perturbations from GEO
